Relations of Homo sapiens SGPP1 in MSigDB transcription factor motif sets, through Pathway Commons

SGPP1 has its expression controlled by VSX1.